Organism: Schizosaccharomyces pombe
Source: Gene Ontology annotations
Aspect: molecular function
Evidence codes: IBA biological aspect of ancestor; IEA electronic annotation; IPI physical interaction; ISS sequence or structural similarity

Genes annotated directly (3):
- wss2 (ubiquitin/metalloprotease fusion protein): enables, IPI with mts4 PMID:12615927; IBA
- fub1: enables, IEA; ISS
- cut4 (anaphase-promoting complex platform subcomplex scaffold subunit Apc1): enables, IPI with rpn10 PMID:12615927

Genes annotated directly: enables, IBA (4):
rhp23, cut8, ubp6, ubp2

GO term: proteasome binding
Binding to a proteasome, a large multisubunit protein complex that catalyzes protein degradation.
Identifier: GO:0070628
Parent terms: is a protein-containing complex binding
